Organism: Homo sapiens
Source: ChEA3 tissue library, circulatory
Content: genes co-expressed with the factor in samples of this tissue

Co-expressed genes (300):
C9orf43, SPATA31C1, SPICE1, NECTIN4, INSL4, CACNG2, OR7A5, SLC18A1, MISO1, SYF2P2, ZFP37, EPS15P1, TMPRSS15, TMPRSS12, POGLUT1, RP11-29O13.1, RAD9B, RPL13AP17, RP11-665C16.1, ATP8A2P3, CTD-3145H4.1, AC013264.1, RP11-744K17.8, MAGOH3P, POU5F1P5,
RPS3AP32, WSCD2, GLIPR1L1, C16orf82, GEMIN2, RP11-56B16.2, CTD-2561J22.2, C4orf50, IGSF11, RP11-144O23.8, AP000866.1, RP11-477G18.2, ZNF595, CTD-2666L21.1, PKD1L3, RP11-809H16.3, RPL9P30, ZP2, MDGA2, DUTP1, ATP6V0E1P2, GNG5B, RXYLT1, MED15P7, C12orf56,
NANOGNB, GPX6, RP3-455H14.1, OSTCP6, SDAD1P2, GAPDHP39, RP11-321L2.3, RP11-407P15.1, FDPSP3, OR4F17, HMGB1P42, SPCS2P3, GLULP6, AC011998.2, DSG4, RP11-359P18.1, HMGN2P19, CTC-523E23.10, ARL2BPP6, SEPTIN14P24, AP1B1P1, RP11-486M3.2, RP11-384C12.1, SEPTIN14P1, RP11-170L3.7,
OR4F4, SDAD1P3, OR4F5, RP11-429P7.1, COX6A1P3, MED28P8, RP11-552J9.9, AP000275.64, SPAG11A, RP11-812E19.5, OR5AZ1P, OR11K2P, NLRP13, XXBAC-BPGBPG24O18.1, AP000593.5, GRM6, DNAJA1P1, SUMO2P20, THAP12P5, TUBAP4, RBISP1, IGHV3-16, ABCD1P2, RPL21P110, NELL1,
SORCS3, MTND2P31, CTB-1144G6.5, RPL23AP29, RPF2P1, SPATA4, NPM1P28, RP11-1166P10.6, HNRNPDLP2, AP000654.5, HMGB1P26, RPL23AP85, AKAP17BP, AC108039.1, KRT18P37, RP11-1021N1.1, CELA3A, RP11-156F23.2, RP11-142C4.4, ZNF563, RP11-448N11.2, AC009263.2, MMP13, SEPTIN7P4, OXT,
SLC25A5P4, AC073465.1, RP11-697N18.2, AC092573.2, RNASEH1P2, RP11-213G2.5, NDUFAF4P2, RP11-84C10.1, RP11-77G22.2, RPL21P71, PSMD8P1, PAICSP3, HMGB1P48, RP11-1084J3.1, LRRC49, ATP5MGP3, HNRNPA1P73, RPS7P13, CLCN3P1, TSTD2, KRT18P7, SYT10, LILRP1, HMGN2P6, TPTE,
ACSBG2, RP11-766H1.1, RP11-560B16.5, UBE2NP1, RP11-449L13.2, RP11-760D2.13, TBC1D26, USP8P1, SEPTIN7P5, TPTE2P2, RP11-90E9.1, PPIAP19, RP3-406A7.3, C14orf39, AD000091.3, ERHP1, RPS7P15, TPTE2, HAUS1P2, PTPN2P1, GLRA3, RP11-573G6.2, EIF4EP5, RP11-1018J11.1, RP11-42O15.2,
CH17-39B16.1, CYP51A1P1, XAGE5, PON1, RP11-201K10.3, RP11-820K3.2, RP11-456J20.1, RPL23AP28, DYDC2, ST13P12, RP11-198M15.1, DENND10P1, DCAF13P1, RP11-400K9.2, RP5-837M10.1, AKAP7, RP11-136I13.1, ZNF876P, SLC6A12, AGBL1, RPLP0P7, GRM5, CTD-3131K8.1, RP11-883G10.1, RHOQP2,
RPS3AP14, AGGF1P8, RBMS2P1, TPT1P14, TRIM60P14, RP11-51L5.3, SLC6A2, SNRPCP3, TSPAN1, RPL5P33, GJD4, ST13P21, AC105402.2, RP11-500M8.6, RPL26P37, CLDN22, RP11-522B15.6, IFT88, DNAAF6, HYAL4, GLRXP3, RPL36P16, RP11-651P23.2, RPL26P30, UBA52P3,
H2AZP3, RP11-379B18.1, RPL7P56, GRAMD4P7, GTF2F2P1, RP1-309K20.6, RP11-220D10.1, PRMT8, PRSS55, OSTCP2, RP11-83M16.3, AC096664.1, RP11-637O19.3, RP11-318A15.7, RP13-926M18.1, RAB41, RPS3P7, GLRA2, CTC-512J14.5, SYCP2L, ZNF573, NPM1P45, VPS26AP1, GAPDHP14, AF196972.4,
AC004980.9, ERICH6, CD46P1, PSMD12P1, CNOT7P1, GAPDHP31, RP4-764D2.1, RP11-114F3.2, GLRX3P2, RPL12P37, RP11-1012A1.4, VSX1, RP11-417L14.1, RP11-864G5.1, ZNF214, IL12B, DPY19L2P4, RP11-382N13.3, AC104651.2, RPL23AP15, RP11-669B18.1, TPTE2P6, RPSAP5, GAPDHP76, VDAC1P11,
CALM2P3, RPL18AP7, RPS7P5, BCAP31P1, TADA1, USP9YP4, SLC25A5P8, ZNF812P, RP11-477G18.1, RP1-274L7.4, EEF1GP4, CTC-454I21.3, SLC25A5P5, RPS26P6, RP11-444E17.6, RP11-123M21.2, PRH1-PRR4, RP11-254G11.1, RRM2P3, EEF1E1P1, LRRC37A11P, SUMO1P4, DCAF13P3, KLF17, NUP35

Transcription factor: ZNF365 (zinc finger protein 365)
